Organism: Caenorhabditis elegans
Source: WormEnrichr library Anatomic Associations WormBase 2018
Set type: genes associated with an anatomical structure

Genes (37):
- alr-1 (Homeobox ARX homolog alr-1)
- btbd-10 (BTB domain-containing protein)
- ceh-14 (LIM/homeobox protein ceh-14)
- clh-1 (CBS domain-containing protein)
- cpz-1 (Cathepsin Z-1)
- cuc-1 (Copper transport protein ATOX1)
- cut-6 (Cuticlin-6)
- dpy-7 (Cuticle collagen dpy-7)
- eff-1 (Protein kinase domain-containing protein)
- egl-44 (TEA domain-containing protein;Transcription enhancer factor-like protein egl-44)
- elt-3 (Transcription factor elt-3)
- hbl-1 (C2H2-type domain-containing protein;Hunchback-like protein)
- hpl-1 (Chromobox protein homolog hpl-1)
- kin-15 (Receptor-like tyrosine-protein kinase kin-15;receptor protein-tyrosine kinase)
- kin-16 (Receptor-like tyrosine-protein kinase kin-16)
- lin-29 (C2H2-type domain-containing protein;Zinc finger transcription factor lin-29)
- lon-3 (Cuticle collagen lon-3)
- lrp-1 (Low-density lipoprotein receptor-related protein)
- ltd-1 (Lim and transglutaminase domain protein ltd-1)
- mlt-10 (Molting protein mlt-10)
- mlt-7 (Peroxidase mlt-7 light chain)
- mlt-8 (uncharacterized protein)
- nas-36 (Zinc metalloproteinase nas-36)
- nas-37 (Zinc metalloproteinase nas-37)
- pax-3 (Paired box protein 3 homolog)
- pnc-1 (nicotinamidase)
- pps-1 (Sulfate adenylyltransferase)
- qua-1 (Protein qua-1)
- rncs-1 (ncRNA)
- sma-6 (Serine/threonine-protein kinase receptor sma-6)
- smf-3 (NRAMP-like transporter smf-3)
- sur-5 (Acetoacetyl-CoA synthetase)
- unc-130 (Forkhead box protein unc-130)
- vha-17 (V-type proton ATPase subunit e)
- wrt-1 (Warthog protein 1 N-product)
- wrt-4 (Warthog protein 4 N-product)
- wrt-8 (Warthog protein 8 N-product)

Set: hyp6(WBbt:0004679)
